Set: MP_OCULAR_HYPERTENSION
Species: Mus musculus
Database: MSigDB 2026.2.Mm, Mammalian Phenotype Ontology
Description: abnormal elevation of the intraocular pressure
Exact source: MP:0005258

Members (11):
Bmp4 Col1a1 Gucy1a1 Lmx1b Pitx2 Prss56 Prxl2b Sh3pxd2b Tdrd7 Trpv4 Vav2
